Organism: Xenopus laevis
Source: Gene Ontology annotations
Aspect: molecular function
Evidence codes: IEA electronic annotation

Genes annotated directly (1):
- rnaset2.L: enables, IEA

GO term: ribonuclease T2 activity
Catalysis of the reaction: a ribonucleotidyl-ribonucleotide-RNA + H2O = a 3'-end 3'-phospho-ribonucleotide-RNA + a 5'-end dephospho-ribonucleoside-RNA + H+. This reaction is a two-stage endonucleolytic cleavage to nucleoside 3'-phosphates and 3'-phosphooligonucleotides with 2',3'-cyclic phosphate intermediates.
Identifier: GO:0033897
Synonyms: acid ribonuclease activity; acid RNase activity; base-non-specific ribonuclease activity; Escherichia coli ribonuclease I' ribonuclease PP2 activity; non-base specific ribonuclease activity; nonbase-specific RNase activity
Parent terms: is a RNA endonuclease activity; is a phosphorus-oxygen lyase activity
